# 3' overhang single-stranded DNA endonuclease activity

Organism: Drosophila melanogaster
Source: Gene Ontology annotations
Aspect: molecular function
Evidence codes: EXP inferred from experiment; IBA biological aspect of ancestor; IEA electronic annotation

Catalysis of the hydrolysis of ester linkages within 3' overhang single-stranded deoxyribonucleic acid by creating internal breaks.

Genes annotated directly (2):
- Tudor-SN (Tudor staphylococcal nuclease): enables, EXP PMID:14508492; IEA
- mei-9 (meiotic 9): contributes to, IBA

Identifier: GO:1990599
Synonyms: 3' overhang single-stranded DNA endodeoxyribonuclease activity
Parent terms: is a single-stranded DNA endonuclease activity
